Organism: Homo sapiens
Source: DisGeNET, all sources
Class: Disease or Syndrome

Score 0.1 to 0.3 (11):
- IFNGR1 (interferon gamma receptor 1)
- CYP2C19 (cytochrome P450 family 2 subfamily C member 19)
- FLT1 (fms related receptor tyrosine kinase 1)
- IL1B (interleukin 1 beta)
- CXCL8 (C-X-C motif chemokine ligand 8)
- PTGS2 (prostaglandin-endoperoxide synthase 2)
- TLR4 (toll like receptor 4)
- TNF (tumor necrosis factor)
- TP53 (tumor protein p53)
- CORIN (corin, serine peptidase)
- STOX1 (storkhead box 1)

Score below 0.1, mostly text-mined (326):
S100A8, IL1RN, IL10, TLR2, RUNX3, ABCB1, AICDA, GAST, IL6, TBC1D9, CDH1, IL18, LEP, MT-CO2, PPARG, TLR5, NOD1, MTCO2P12, ABO, ATP12A, ATP4A, BCL2, CDKN2A, CDX2, GSTM1,
IL1A, LTA, PSCA, PARP1, ALDH2, APEX1, CD14, GSTP1, GSTT1, HLA-DQA1, HLA-DQB1, IFNG, IL2, MDM2, MIF, MPO, MUC5AC, RELA, STAT3, SYT1, GORASP1, WNK1, TLR10, H3P10, AREG,
ERCC8, CYP2E1, DECR1, DNMT1, EGFR, FUT2, GABPA, HLA-DRB1, HSPD1, IFI27, IL2RA, IL4, ISG20, LGALS3, MLH1, MMP1, MTHFR, MYC, NFE2L2, NOS2, PSMD9, CCL5, CCL20, SPP1, SST,
SSTR3, TFF2, TGFB1, TLR1, XRCC3, IL32, ZNRD2, DCTN6, ICOSLG, CD274, TMED7, HSPA14, TLR9, NOD2, IL17F, DOCK11, TICAM2, MIRLET7B, MIR146A, MIR155, TMED7-TICAM2, H3P23, ACTB, ADAM10, AGT,
AKT1, AMPH, ANXA4, APC, BIRC3, AQP3, ARSA, BAX, CCND1, BCL6, BGN, CXCR5, BMP2, BMP4, TSPO, CALR, CASP1, CAV1, CD40, CD44, CD69, CDA, CDC42, CDKN1B, CDKN1C,
CTSC, CHI3L1, CHIT1, CHRM3, CCR6, CRP, CTNNB1, CYP1A2, DAPK1, DMBT1, DNAH8, DNMT3A, ATN1, HBEGF, EGF, ENO1, ERBB2, ERCC2, ERCC3, ERCC4, FBLN1, FHIT, FHL1, FLNC, FOS,
G6PD, GAB1, GABRA6, GATA2, GCG, GHRH, GJA4, GLI2, GLP1R, GPI, CXCL1, HDGF, HFE, HGF, HLA-C, HRH2, HSPA4, ICAM1, IL9, IL11, IL17A, ILK, IRAK1, ITGA5, KRAS,
LGALS9, EPCAM, MAD2L1, SMAD4, SMAD7, MBL2, MAP3K3, MGMT, MMP7, MMP9, MMP13, MPL, MST1, MUC1, MUC2, MUC6, MMUT, MXI1, NFKB1, GNE, NME2, CLDN11, PCNA, PGC, PLG,
PRKAA1, PROC, PTGS1, RAC1, RAD51, ROS1, S100A9, SATB1, SCT, CCL2, CCL3, CCL22, SELE, SFTPD, SGK1, SHH, SOAT1, SOD1, TRIM21, SYP, ADAM17, MAP3K7, TCN1, TERT, TGFA,
TGM2, THBD, THBS1, TIMP1, TP73, NR2C2, TRAF1, TRPM2, TXN, UMOD, VEGFA, TRPV1, XRCC1, XRCC4, CUBN, MADCAM1, KHSRP, ARHGEF7, CLDN1, APOBEC3B, HDAC6, ABCB6, TRAP1, CDK2AP2, RACK1,
YAP1, CIB2, CIB1, CXCL13, CTCF, LILRB1, SUB1, RPP14, SIRT2, CUX2, SIRT1, FOXD3, ACAD8, NOX1, CHIA, REM1, LAMTOR2, IL22, FOXP3, ASCC1, CLDN18, SF3B6, GHRL, WWOX, TREM1,
PGPEP1, ATG16L1, IL17RB, CTNNBL1, GKN1, RGMA, CTNNBIP1, MCOLN1, NDRG2, SINHCAF, TP53AIP1, IFIH1, CHAC1, IRX1, FAT4, EHMT1, ARHGAP24, TIFA, HPYR1, SAT2, CYTOR, CLDN23, DEFB104A, GATA5, ROMO1,
ZNF664, IL23R, ZNF610, GKN2, CT83, HCCAT5, RNF180, MIR143, MIR148A, MIR210, MIR221, MIR222, MIR223, MIR28, MIR29A, MIR30D, ZFAS1, MIR328, DEFB104B, HNP1, NME1-NME2, POTEF, CCR2, ZGLP1, H3P8,
H3P40

Disease: Infection caused by Helicobacter pylori
UMLS: C0850666
